Organism: Homo sapiens
Source: Human Phenotype Ontology gene annotations

Genes with this phenotype in their diseases (4):
- FBN1 (fibrillin 1): Weill-Marchesani syndrome 2, dominant (OMIM:608328)
- EXTL3 (exostosin like glycosyltransferase 3): Skeletal dysplasia-T-cell immunodeficiency-developmental delay syndrome (ORPHA:508533, frequent)
- FLNA (filamin A): frontometaphyseal dysplasia 1 (OMIM:305620)
- ADAMTS10 (ADAM metallopeptidase with thrombospondin type 1 motif 10): Weill-Marchesani syndrome 1 (OMIM:277600)

Further genes annotated to more specific terms (119):
ACAN, ADNP, ALX4, AMMECR1, B3GALT6, B3GAT3, BGN, BICRA, BMP2, BMPR1A, BORCS8, BPTF, CBFB, CDKL5, CHST3, COL10A1, COL2A1, CREBBP, DACT1, DHX30, DLK1, DNM1L, DVL1, DVL3, EED,
EP300, EXOSC2, EZH2, FBXO11, FGF9, FGFR1, FGFR2, FGFR3, FLNB, G6PC3, GATA4, GATAD2B, GDF5, GDF6, GJA5, GJA8, GLI3, GNAS, GPC3, GPC4, H3-3A, HNRNPR, HOXD13, HPGD, HS2ST1,
HYAL2, IFIH1, IFT122, IFT56, INPPL1, KCNH1, KCTD1, KIF22, KNSTRN, LMBR1, MAN2C1, MAP3K7, MED12, MEG3, MEGF8, MEIS2, MIR140, MSX2, NOG, NSD1, NXN, OFD1, OTUD6B, PACS1, PAN2,
PCDHGC4, PIGB, PIK3CD, POGZ, PPP2R3C, PRKD1, PRKG2, PSMD12, PTEN, PUF60, PYCR2, RAB23, RBM8A, RERE, RLIM, RMP64, RNU4ATAC, RNU5B-1, ROR2, RTL1, SALL1, SATB2, SETD5, SIAH1, SLC13A1,
SLC6A1, SLC6A11, SMARCA2, SMO, SMOC1, SNIP1, SRCAP, SUMF1, SUZ12, TBX5, TRPM3, TWIST1, USP9X, WDR19, WLS, WNT5A, XYLT1, ZNF141, ZNF668

Phenotype: Broad phalanges of the hand
Increased width of the phalanges of the hand.
Identifier: HP:0009768
Synonyms: Wide hand bones; Widening of phalanges of the hand
Parent terms: is a Broad finger; is a Abnormal finger phalanx morphology; is a Broad phalanx; is a Abnormal upper limb bone morphology
Child terms with annotated genes: Expanded phalanges with widened medullary cavities (1); Broad phalanges of the 5th finger (1); Broad distal phalanx of finger (27); Broad middle phalanx of finger (4); Broad proximal phalanges of the hand (3); Broad thumb (98)
